Disease: Zimmermann-Laband Syndrome 2
Species: Homo sapiens
Database: Rat Genome Database disease ontology annotations
Identifier: DOID:9008174
Synonyms: ATP6V1B2 RELATED NEURODEVELOPMENTAL DISORDER; ZIMMERMANN-LABAND SYNDROME WITH EPILEPTIC ENCEPHALOPATHY; ZLS2
Parent terms: is a Zimmerman Laband Syndrome
Evidence codes: IAGP association of genotype and phenotype

Genes annotated directly (1):
- ATP6V1B2 (ATPase H+ transporting V1 subunit B2): IAGP from ClinVar; IAGP from OMIM; IAGP from ClinVar PMID:24913193; 2 more
